Organism: Homo sapiens
Source: miEAA, NPInter mature

microRNAs (126):
hsa-miR-103a-2-5p, hsa-miR-105-3p, hsa-miR-1206, hsa-miR-1208, hsa-miR-1226-3p, hsa-miR-1231, hsa-miR-1253, hsa-miR-125b-2-3p, hsa-miR-1267, hsa-miR-1279, hsa-miR-1283, hsa-miR-1285-3p, hsa-miR-1287-5p, hsa-miR-1299, hsa-miR-1302, hsa-miR-1305, hsa-miR-130a-3p, hsa-miR-130b-3p, hsa-miR-132-3p, hsa-miR-145-3p, hsa-miR-146a-3p, hsa-miR-148a-3p, hsa-miR-148b-3p, hsa-miR-154-3p, hsa-miR-15b-3p,
hsa-miR-16-2-3p, hsa-miR-195-3p, hsa-miR-19a-3p, hsa-miR-19b-1-5p, hsa-miR-200b-3p, hsa-miR-200c-3p, hsa-miR-202-3p, hsa-miR-203a-3p, hsa-miR-2116-3p, hsa-miR-2117, hsa-miR-212-3p, hsa-miR-216b-5p, hsa-miR-219a-1-3p, hsa-miR-219a-2-3p, hsa-miR-22-3p, hsa-miR-221-3p, hsa-miR-24-2-5p, hsa-miR-26a-1-3p, hsa-miR-26a-2-3p, hsa-miR-26b-3p, hsa-miR-28-3p, hsa-miR-29a-3p, hsa-miR-29b-2-5p, hsa-miR-29c-3p, hsa-miR-300,
hsa-miR-301a-3p, hsa-miR-301b-3p, hsa-miR-3065-3p, hsa-miR-3122, hsa-miR-3134, hsa-miR-3139, hsa-miR-3148, hsa-miR-3171, hsa-miR-3180-3p, hsa-miR-3196, hsa-miR-320e, hsa-miR-337-3p, hsa-miR-33a-3p, hsa-miR-365a-3p, hsa-miR-3666, hsa-miR-369-3p, hsa-miR-374a-3p, hsa-miR-374b-3p, hsa-miR-381-3p, hsa-miR-384, hsa-miR-409-3p, hsa-miR-4251, hsa-miR-4268, hsa-miR-4277, hsa-miR-429,
hsa-miR-4295, hsa-miR-4297, hsa-miR-4298, hsa-miR-4302, hsa-miR-4305, hsa-miR-432-3p, hsa-miR-4326, hsa-miR-4328, hsa-miR-454-3p, hsa-miR-455-3p, hsa-miR-485-3p, hsa-miR-487a-3p, hsa-miR-490-3p, hsa-miR-491-3p, hsa-miR-494-3p, hsa-miR-497-3p, hsa-miR-512-3p, hsa-miR-513a-3p, hsa-miR-515-3p, hsa-miR-516a-3p, hsa-miR-516b-3p, hsa-miR-519a-3p, hsa-miR-519b-3p, hsa-miR-519c-3p, hsa-miR-520d-3p,
hsa-miR-524-3p, hsa-miR-526b-3p, hsa-miR-544a, hsa-miR-545-3p, hsa-miR-548t-5p, hsa-miR-562, hsa-miR-568, hsa-miR-576-3p, hsa-miR-580-3p, hsa-miR-587, hsa-miR-607, hsa-miR-612, hsa-miR-624-3p, hsa-miR-630, hsa-miR-643, hsa-miR-648, hsa-miR-655-3p, hsa-miR-7-1-3p, hsa-miR-7-2-3p, hsa-miR-708-3p, hsa-miR-767-3p, hsa-miR-875-3p, hsa-miR-891b, hsa-miR-9-3p, hsa-miR-93-3p,
hsa-miR-98-5p

microRNA set: GDA
